# Epithelioid Angiomyolipoma

Organism: Homo sapiens
Source: Harmonizome dataset DisGeNET Gene-Disease Associations
Set type: disease
Association: gene-disease associations curated from genetic association studies
Measurement: genetic association by data aggregation from genome-wide association and other genetic association studies

Genes (17):
CD68 MDM2 MLANA PAX8 PIK3CA PIK3CB PIK3CD PIK3CG SLC12A3 SMUG1 TESC TFE3 TP53 TSC1 TSC2 VEGFA XRCC1

Link: https://www.disgenet.org/browser/0/1/0/C4518194
